Compound: Insulin
Organism: Homo sapiens
Source: DSigDB
Evidence: text mining of abstracts

Genes named with it (191):
- ABCA1: PMID 21998401, 21998401, 21282517, 24325838, 22864793, 23121290
- ACE: PMID 24534533, 22891149, 21897708, 22729264, 23690533, 20138007
- ACKR5: PMID 20658760, 20420631, 21350084, 21267509, 23894499, 24429578
- ACP1: PMID 23339871, 20592887, 21935384, 22735534, 23337153, 22266903
- ADIPOR1: PMID 23216544, 23043361, 24683323, 23656997, 24335000, 24335000
- AGRP: PMID 24617526, 20445127, 19920068, 24056069, 23307790, 20733584
- AGT: PMID 20504907, 22193868, 22683731, 24102788, 20398099, 20580570
- AKR1B1: PMID 22610661, 21473406, 22053049, 22877753, 22724574, 23497552
- AKT2: PMID 23444369, 22480544, 21907143, 20604929, 20339009, 21861941
- ALB: PMID 19948509, 20035373, 21961048, 21886013, 21426357, 21294768
- APP: PMID 20236034, 21611905, 23430253, 24705226, 24362083, 24362083
- APRT: PMID 20217503, 20442309, 22766107, 22262811, 21350084, 20090753
- ATN1: PMID 23396943, 24481989, 20534455, 20540111, 20220085, 22539795
- ATP8A2: PMID 22352808, 21559376, 23624892, 23347463, 24719357, 24559912
- AURKB: PMID 24284445, 22240732, 21037261, 19898946, 22782252, 24602613
- BCL2 (BCL2 apoptosis regulator): PMID 20041301, 21615547, 21481590, 22153006, 20056315, 23409179
- BDNF-AS: PMID 21856381, 20164202, 20353613, 23386418, 21945451, 22426422
- BRD2: PMID 22953726, 20097466, 24359829, 21816787, 23041221, 23051606
- CASP3: PMID 21899883, 23536200, 20599916, 22541933, 22153006, 22914315
- CASP8: PMID 24085293, 21385927, 20026740, 21653692, 22108623, 24882208
- CBFA2T2: PMID 20348926, 21398281, 22493067, 24395790, 23568272, 20943204
- CBL: PMID 23063366, 21506921, 23424659, 20107501, 22706316, 19756375
- CBX8 (chromobox 8): PMID 20106974, 21723250, 21723250, 21723250, 20499047, 24828610
- CCK: PMID 20060863, 23074241, 23317054, 20820171, 20149910, 22356686
- CD4: PMID 21112200, 20391435, 23077537, 22387323, 20007533, 24195291
- CD40: PMID 22379027, 23569326, 23125417, 20505142, 22791285, 21144589
- CD86: PMID 20362337, 21826143, 20574120, 22698916, 24044641, 24378366
- CD8A: PMID 21181304, 22124325, 21799834, 22489944, 22412374, 22100331
- CDCA7L (cell division cycle associated 7 like): PMID 22291186, 22331103, 22247226, 24795465, 24009709, 22276638
- CEACAM1: PMID 24785155, 20009098, 21346061, 22466604, 21521300, 20570657
- CHUK: PMID 22633953, 22340218, 22396894, 21672705, 20569972, 21810446
- COX8C: PMID 21842363, 22173249, 22516770, 22106976, 23402225, 23935919
- CSF2: PMID 24098455, 21422244, 23860054, 21803856, 20123111, 24283771
- CSN2: PMID 20172203, 21820881, 21153533, 23713493, 22152781, 23296174
- CX3CR1: PMID 21536438, 23844223, 22836190, 22880104, 24397179, 22821677
- CYCS (cytochrome c, somatic): PMID 21452384, 20857437, 24205796, 21490152, 24223835, 20887666
- CYP2C8 (cytochrome P450 family 2 subfamily C member 8): PMID 20798505, 21966386, 23452606, 19847408, 19847408, 20711225
- CYREN: PMID 21800023, 20418464, 22163228, 21391271, 22572644, 20138739
- DDR2: PMID 21396718, 22521506, 22736795, 24034254, 21862587, 21129759
- DECR1: PMID 22504835, 24970137, 21240564, 20217496, 23410839, 19920213
- DHFR (dihydrofolate reductase): PMID 21148051, 22872476, 23733647, 23762877, 24206695, 22468953
- DIANPH: PMID 20418464, 23517797, 21748022, 24765368, 23062992, 19631771
- DPP4: PMID 24064478, 23122124, 20594158, 21515744, 21636156, 21996520
- DR1: PMID 22750800, 20670352, 23065702, 24033271, 23793423, 24014314
- EDN1: PMID 22691263, 23259474, 23879830, 20207830, 23034559, 22923508
- EGF: PMID 20376483, 23031337, 23020215, 24085293, 22222094, 22926925
- EGFR (epidermal growth factor receptor): PMID 20085633, 22521506, 23054135, 21437272, 22724583, 24875130
- EPHB2 (EPH receptor B2): PMID 20739716, 23980175, 22355074, 20624296, 21777191, 20071600
- F3: PMID 21669037, 20199661, 22145307, 23488942, 22950907, 23711172
- FABP4: PMID 21902468, 24319114, 24944906, 23250487, 23385637, 22486620
- FFAR1: PMID 23357262, 20658575, 22217876, 23294321, 24051395, 20416356
- FGF21: PMID 23301087, 23301087, 24603871, 23012588, 21099319, 20629328
- FOXO1 (forkhead box O1): PMID 23249759, 22669940, 22013015, 20197048, 22456735, 20303128
- FOXO3: PMID 24856209, 20868776, 24804734, 21386132, 24085402, 24085402
- FOXP3: PMID 21251981, 20599916, 21765853, 21178009, 22822907, 24196788
- G6PC1: PMID 22633957, 22983906, 21143110, 24353179, 20538037, 24933284
- GAD2: PMID 22270037, 21529979, 20230187, 20668966, 20540111, 21257290
- GCG: PMID 22171430, 21723498, 21830368, 20660478, 23689561, 21264116
- GCK: PMID 20878480, 21713965, 22958202, 22174430, 22456697, 23586928
- GGH: PMID 21861120, 21175852, 22916992, 22929117, 24019293, 21723762
- GINS1: PMID 21168753, 23329484, 20980626, 23519916, 20035932, 22615561
- GIP: PMID 20714888, 21723886, 21515744, 22200706, 24195618, 24857719
- GLP1R (glucagon like peptide 1 receptor): PMID 22338110, 22338110, 24864619, 19915164, 24861909, 24340344
- GP6: PMID 24377880, 22787133, 21700834, 21712535, 20375272, 20299464
- GPX1: PMID 23553051, 20578960, 19057978, 21898034, 22829583, 22125379
- HBB: PMID 22973717, 23820462, 21655868, 22538155, 20615100, 24204660
- HERC2: PMID 23422597, 22153520, 23047702, 22125125, 23608947, 23608947
- HK1: PMID 20850340, 20530744, 24915520, 20798505, 19952737, 24371088
- HLA-C: PMID 22092085, 24014314, 24461004, 23510421, 22548719, 22391192
- HLA-DRB5: PMID 23986892, 21267075, 24843523, 23065702, 20462405, 23885196
- HLA-J: PMID 23986892, 20483783, 21507579, 21256910, 22260070, 22740036
- HMOX1: PMID 20921523, 20921523, 21061411, 20395442, 20395442, 23125915
- HNF4A: PMID 22218698, 21183721, 23037711, 23183535, 21761282, 21761282
- HPD: PMID 20057082, 19898971, 23774531, 23228397, 21086108, 23100519
- HSD11B1: PMID 20814413, 20299487, 23200109, 22998464, 23501926, 23989385
- ICAM1: PMID 21509779, 23964318, 23040534, 22907301, 22907301, 21501636
- IDE: PMID 24269535, 22819648, 23352317, 21325041, 21898699, 21912861
- IFNA1: PMID 21714479, 22996354, 22239946, 21901102, 22514610, 21898392
- IFNG: PMID 23975685, 19777325, 20503260, 20195518, 21887282, 22347502
- IGF1 (insulin like growth factor 1): PMID 20145045, 23726168, 24395006, 20190549, 20190549, 20080172
- IGF1R: PMID 23651613, 20924377, 21209831, 22420005, 21761363, 24464500
- IGF2 (insulin like growth factor 2): PMID 24756096, 24883437, 21680660, 22982059, 20434402, 20434402
- IGFBP1: PMID 24794551, 20613724, 21459318, 21803283, 22499764, 24140132
- IGFBP3: PMID 21983797, 21904293, 21902055, 20679994, 23038057, 21462084
- IL10: PMID 20622878, 23803704, 22043012, 21998398, 21854407, 23729437
- IL18: PMID 21437204, 21437204, 23888552, 21799730, 21518784, 21395510
- IL1B: PMID 20420914, 20541824, 19728897, 19882666, 20121217, 20520763
- IL2 (interleukin 2): PMID 20686126, 20855871, 20406835, 20039300, 23146685, 23770721
- IL27: PMID 22649199, 23894198, 20733201, 22960222, 23851691, 21928277
- IL2RA: PMID 20931529, 21985373, 23770721, 20828738, 21765853, 21544806
- IL4: PMID 23803704, 20674402, 21178009, 21095110, 21074637, 20501610
- IL6: PMID 22131204, 21465244, 21854407, 23278848, 23526606, 21621276
- INS: PMID 20074316, 20537229, 20536499, 19995483, 20536638, 20228322
- INSR: PMID 22786647, 22049341, 20568733, 23000370, 20158183, 21300750
- IRF6: PMID 20712599, 21490154, 21918198, 23669023, 23248328, 22156493
- IRS1: PMID 22248283, 20032200, 22284633, 23606743, 24445046, 24096771
- IRS2: PMID 22456697, 25036495, 21356512, 24333827, 20092705, 20388825
- IRS4: PMID 22777586, 22248283, 21850561, 23770097, 22101510, 24941851
- ISYNA1: PMID 24285083, 24285083, 20541824, 20936328, 20497552, 21755524
- ITGB2: PMID 23401506, 20930108, 23569326, 20026742, 20580926, 20729332
- KCNJ11 (potassium inwardly rectifying channel subfamily J member 11): PMID 21953423, 21953423, 21871684, 19919106, 19919106, 21054355
- KIR2DS2: PMID 21787272, 20580654, 20580654, 22073315, 19950185, 24130473
- KLRK1: PMID 22530569, 21898152, 22740149, 21509779, 24935923, 20035932
- KRT6B (keratin 6B): PMID 24986622, 19949081, 24307729, 22002320, 23209323, 22153006
- LDHA: PMID 20096319, 22982540, 22643355, 22431037, 21087647, 21297376
- LEP: PMID 23785312, 22546776, 22043338, 21110992, 21387213, 23832273
- LEPR: PMID 23549406, 23685313, 24016001, 23726672, 22380524, 20150284
- LINC01194: PMID 23167985, 22166188, 22435779, 22354959, 23656707, 24506887
- LIPE: PMID 21854923, 21253852, 22897202, 20143880, 23734849, 24149836
- LNPEP: PMID 23579860, 24338965, 23780880, 22928566, 20413723, 23214220
- LPL: PMID 19875996, 20303128, 23280472, 22368174, 20571309, 25089147
- MAPK3: PMID 23354122, 20811766, 24434871, 20071600, 22001078, 21463632
- MICA: PMID 21744989, 21744989, 21921153, 24821759, 22100839, 20492592
- MPP2: PMID 19880509, 22528485, 22288848, 22949028, 20143296, 23132338
- MTOR: PMID 21372089, 22975005, 22570625, 22939742, 20156206, 23274896
- MTR: PMID 20441432, 24507520, 24019748, 20463743, 23039207, 21741664
- NAMPT: PMID 19650786, 19786337, 24895638, 23726672, 23624419, 21890893
- NELFCD: PMID 20545565, 22104646, 21824434, 22048766, 22389737, 21458582
- NEUROD1: PMID 20512592, 19944464, 23247789, 21738894, 22093995, 21984534
- NEUROG3: PMID 22819921, 23110179, 22776709, 24613355, 21926540, 24554704
- NONO: PMID 24837744, 20403131, 20110281, 20110394, 21822386, 23622291
- NPY: PMID 21255631, 20970312, 24617526, 23838112, 22081645, 19671839
- NR3C1: PMID 20660300, 20735001, 22215440, 24965772, 23257260, 19902349
- NUCB2 (nucleobindin 2): PMID 23463563, 23430386, 24342696, 22465118, 21826484, 22136984
- OPTN: PMID 20855871, 20195504, 22507197, 23384197, 22235116, 19950250
- PCK1: PMID 24353179, 23341698, 20977585, 20124556, 20943204, 21731709
- PDX1 (pancreatic and duodenal homeobox 1): PMID 24416216, 21457125, 23831626, 22488273, 22667123, 20339896
- PHETA1: PMID 23224980, 22226267, 24944908, 23544672, 24591077, 23510094
- PITX1: PMID 24191630, 22251756, 22286012, 24270903, 20477721, 22443091
- PLXNA3: PMID 20719072, 21812220, 23404300, 20125186, 19843279, 20035218
- PNPLA2: PMID 24565921, 22815850, 20543976, 22993196, 21709540, 22228714
- PNPLA3: PMID 19957167, 24417943, 22849684, 21632814, 20621660, 20509857
- POLD4: PMID 19863556, 20202692, 23326243, 22449408, 23466053, 23576437
- POLR2D: PMID 19910832, 24427480, 20819415, 23764679, 23764679, 24590924
- POMC: PMID 23358933, 20207728, 21740902, 22965712, 21380981, 21241723
- PPARG: PMID 25071841, 21181894, 21899883, 20553775, 19895635, 23238777
- PPARGC1A: PMID 23307192, 22174922, 24581510, 23771910, 20739510, 22404351
- PRDX2: PMID 21540052, 21779374, 23849087, 24572587, 21847793, 22426236
- PRL: PMID 23423564, 20937033, 21198960, 24908963, 21269774, 21650051
- PRRT2: PMID 20708645, 24603287, 20354842, 22988234, 23673367, 23192428
- PTEN: PMID 23774695, 20300072, 24440228, 22253608, 21454064, 20395448
- PTH: PMID 23863465, 22990991, 23313081, 20332203, 20534751, 22932290
- PTK2B: PMID 24027001, 24315755, 23703784, 20627316, 20620217, 22480544
- PTPN1 (protein tyrosine phosphatase non-receptor type 1): PMID 23499238, 20576518, 23339871, 21707536, 20806783, 20806783
- PTPRN: PMID 22567309, 23016632, 21935384, 22735534, 23900975, 23296174
- PYY: PMID 20605427, 23418154, 20417947, 22946431, 21667426, 24936732
- RASGRF1: PMID 23633676, 21765200, 22218782, 20604893, 21591338, 21859948
- REG3A: PMID 23459081, 20963559, 20963559, 24610010, 20946106, 23230428
- RETN: PMID 22934726, 20392813, 21464554, 23947080, 21317795, 23264782
- RHO: PMID 23994438, 20181607, 23572110, 23287790, 21516521, 20580926
- RNASEH2A: PMID 24735892, 23226257, 20844191, 23805988, 20424231, 22025975
- RNY4 (RNA, Ro60-associated Y4): PMID 22111518, 21256146, 19851748, 22197630, 20149421, 23151361
- ROCK1: PMID 20006699, 20195504, 23308243, 20385725, 24746800, 20029841
- ROS1: PMID 24955209, 24944900, 20975835, 22829775, 21330351, 22399425
- RPS6KB1: PMID 20463884, 22645656, 24744907, 23934892, 24690889, 21951762
- SERPINB2: PMID 21465614, 21195592, 23871496, 23871496, 23776578, 22106856
- SH2B3: PMID 22384093, 20106981, 21168233, 23183535, 21761282, 23247789
- SHBG: PMID 24620006, 21732049, 23781314, 22341647, 22344736, 23784907
- SIL1: PMID 22072317, 22842704, 22613945, 20980432, 20970817, 23831443
- SIRT1: PMID 22013015, 22343371, 21288303, 21106280, 21890893, 23357110
- SLC17A5: PMID 22172871, 22068248, 21645445, 21395631, 20946638, 21037065
- SLC25A16: PMID 20931529, 20805278, 21332191, 22832094, 21796246, 22406188
- SLC25A20: PMID 20186877, 21196404, 21463133, 22830340, 21273318, 24223835
- SLC2A2: PMID 21294957, 21081123, 23643565, 22686706, 21826171, 20624296
- SLC2A4: PMID 24349154, 20419438, 21803297, 22297303, 21757715, 19929145
- SLC30A10: PMID 22567309, 20424817, 22569240, 24559925, 21092458, 21713314
- SLC5A4: PMID 20425568, 21211857, 21680987, 21830867, 21358697, 24397179
- SLC7A1: PMID 23849942, 22865588, 21218783, 24130039, 21109199, 21458299
- SOCS3: PMID 24757673, 20499047, 21554522, 20733584, 19895792, 23386984
- SOD1: PMID 22457769, 23203059, 21861337, 24037759, 20679994, 22566796
- SREBF1: PMID 24943241, 23981283, 22093779, 22093779, 24843127, 20575761
- SST: PMID 21058994, 24089512, 24735892, 20579360, 21537461, 22472893
- ST3GAL4: PMID 22072158, 22291702, 22112760, 21264119, 21185938, 20467259
- STAT3: PMID 22659452, 21220456, 23923060, 23923060, 23936817, 21652728
- TAOK1: PMID 22397562, 21632113, 20416170, 23416152, 20844738, 24692565
- TBC1D4: PMID 19854150, 23801578, 23801578, 21871813, 23755179, 23755179
- TCF7L2: PMID 22864463, 21814547, 20033802, 24554506, 21094908, 21384500
- TLR4: PMID 20362337, 23420884, 21918198, 19937016, 20716292, 23280948
- TNF: PMID 22808100, 23176610, 21366948, 23278848, 21978000, 21621276
- TNFRSF10B (TNF receptor superfamily member 10b): PMID 24085293, 19857186, 21385927, 22643355, 22014269, 23523585
- TNFSF10: PMID 24085293, 19857186, 20153922, 21827400, 21827400, 19911185
- TP53: PMID 21460823, 24337433, 22908033, 20117129, 20975835, 23935194
- TRAPPC9: PMID 22059961, 21871818, 21819713, 20493221, 20219854, 22171975
- TSC1: PMID 21450942, 21084758, 24513543, 24733901, 24733901, 22916022
- TXN: PMID 21705327, 23880452, 23956074, 21076484, 21076484, 23484269
- TYRP1 (tyrosinase related protein 1): PMID 21623990, 22388641, 20576552, 24756716, 23749008, 22451332
- UBL4A: PMID 22355067, 22397690, 21240344, 23233666, 21147013, 21147013
- VCAM1: PMID 22891149, 22891149, 22435779, 22474520, 23164226, 20714284
- VEGFA: PMID 24165451, 20021270, 20021270, 20466783, 21469178, 22803088
- WDTC1: PMID 22847436, 24862272, 20854370, 19948081, 21550354, 21265734
- ZNF273: PMID 23075398, 23622897, 24941811, 22580727, 23834043, 22205571
